Organism: Homo sapiens
Source: DSigDB
Evidence: approved drug, ChEMBL activity

Targets (1):
- EHMT2 (euchromatic histone lysine methyltransferase 2): Potency 18887.6 nM

Compound: 4-Methylpyrazole
